# glycosyl compound catabolic process

Organism: Homo sapiens
Source: Harmonizome dataset GO Biological Process Annotations 2015
Set type: biological process

The chemical reactions and pathways resulting in the breakdown of glycosyl compound. (Gene Ontology, GO_1901658)

Genes (43):
- NT5C (5', 3'-nucleotidase, cytosolic)
- AMPD3 (adenosine monophosphate deaminase 3)
- PNP (purine nucleoside phosphorylase)
- GLA (galactosidase alpha)
- CDA (cytidine deaminase)
- APOBEC1 (apolipoprotein B mRNA editing enzyme catalytic subunit 1)
- ADA2 (adenosine deaminase 2)
- AGXT2 (alanine--glyoxylate aminotransferase 2)
- MLYCD (malonyl-CoA decarboxylase)
- TYMP (thymidine phosphorylase)
- APOBEC3C (apolipoprotein B mRNA editing enzyme catalytic subunit 3C)
- DPYD (dihydropyrimidine dehydrogenase)
- ENPP4 (ectonucleotide pyrophosphatase/phosphodiesterase 4)
- UPB1 (beta-ureidopropionase 1)
- APOBEC3G (apolipoprotein B mRNA editing enzyme catalytic subunit 3G)
- ABHD10 (abhydrolase domain containing 10, depalmitoylase)
- PRTFDC1 (phosphoribosyl transferase domain containing 1)
- FUCA1 (alpha-L-fucosidase 1)
- APOBEC2 (apolipoprotein B mRNA editing enzyme catalytic subunit 2)
- APOBEC3H (apolipoprotein B mRNA editing enzyme catalytic subunit 3H)
- NT5M (5',3'-nucleotidase, mitochondrial)
- NT5C1A (5'-nucleotidase, cytosolic IA)
- NAGA (alpha-N-acetylgalactosaminidase)
- MTAP (methylthioadenosine phosphorylase)
- MAPDA (N6-Methyl-AMP deaminase)
- APOBEC3F (apolipoprotein B mRNA editing enzyme catalytic subunit 3F)
- NUDT18 (nudix hydrolase 18)
- UPP1 (uridine phosphorylase 1)
- ADA (adenosine deaminase)
- NT5E (5'-nucleotidase ecto)
- FUCA2 (alpha-L-fucosidase 2)
- GBA2 (glucosylceramidase beta 2)
- DPYS (dihydropyrimidinase)
- DERA (deoxyribose-phosphate aldolase)
- HPRT1 (hypoxanthine phosphoribosyltransferase 1)
- GBA3 (glucosylceramidase beta 3 (gene/pseudogene))
- NT5C3A (5'-nucleotidase, cytosolic IIIA)
- ENTPD4 (ectonucleoside triphosphate diphosphohydrolase 4)
- AICDA (activation induced cytidine deaminase)
- UPP2 (uridine phosphorylase 2)
- NUDT9 (nudix hydrolase 9)
- AHCY (adenosylhomocysteinase)
- NUDT7 (nudix hydrolase 7)

Link: http://amigo.geneontology.org/amigo/term/GO:1901658
